LINC01410 (long independently transcribed non-coding RNA 1410)
Homo sapiens, LncTarD

Positively regulated targets (3):
- STAT5A (signal transducer and activator of transcription 5A): Gallbladder cancer, transcriptional regulation, cell proliferation(+);cell migration(+);cell invasion(+);ErbB signaling pathway(+); PMID 34322379
- CHD7 (chromodomain helicase DNA binding protein 7): Endometrial cancer, ceRNA(miR-23c), cancer progression(+); PMID 32314193
- FOXM1 (forkhead box M1): Thyroid cancer, ceRNA(miR-3619-5p), cell proliferation(+);apoptosis process(+); PMID 31644316
